# autosomal recessive nonsyndromic deafness 110

Organism: Xenopus tropicalis
Source: Alliance of Genome Resources disease annotations
Evidence codes: IEA electronic annotation

An autosomal recessive nonsyndromic deafness characterized by prelingual, bilateral hearing loss that has material basis in homozygous or compound heterozygous mutation in the COCH gene on chromosome 14q12.

Associated genes (1):
- coch (cochlin): implicated via orthology, IEA based on COCH (Hsa)

Identifier: DOID:0111644
Synonyms: autosomal recessive deafness-110; DFNB110; HEARING LOSS, AUTOSOMAL RECESSIVE 110
Parent terms: is a autosomal recessive nonsyndromic deafness
